Curated gene-disease associations, DisGeNET
Organism: Homo sapiens
Each line gives the genes, then the name.

NPY, RSPH4A -> Nasal obstruction present finding
GPC4 -> Nasodigitoacoustic syndrome
STAC3 -> Native American myopathy
MCM4 -> Natural Killer Cell Deficiency, Familial Isolated
MPV17 -> Navajo Familial Neurogenic Arthropathy
JUP -> Naxos disease
C8A, C8B, CFD -> Neisseriaceae Infections
NEB -> Nemaline Myopathy 2
CFL2 -> Nemaline Myopathy 7
TPM3 -> Nemaline myopathy 1
TPM2 -> Nemaline myopathy 4
KBTBD13 -> Nemaline myopathy 6
KCNMA1 -> Neonatal Death
NR1I2 -> Neonatal Jaundice
FBN1 -> Neonatal Marfan syndrome
FKBP5, TGFB1 -> Neonatal disorder
COQ9 -> Neonatal hyperglycemia
EGFR, ADAM17 -> Neonatal inflammatory skin and bowel disease
CDH1 -> Neoplasm Seeding
SMAD4 -> Neoplasm of small intestine
STK11 -> Neoplasm of uncertain or unknown behavior of testis
IL2, CSF2 -> Neoplasm, Residual
GRM1 -> Neoplasms, Bone Tissue
LATS1, AS3MT -> Neoplasms, Glandular and Epithelial
AKR1C1, AKR1C2, AKR1C3 -> Neoplasms, Hormone-Dependent
CEBPA, CD274 -> Neoplasms, Radiation-Induced
DIS3L2, DNMT3B -> Nephroblastomatosis, fetal ascites, macrosomia and Wilms tumor
PHEX, POMC, SLC26A1 -> Nephrocalcinosis
AQP2, AVPR2, PRKCA -> Nephrogenic Diabetes Insipidus
AVPR2, AQP2, PRKCA -> Nephrogenic Diabetes Insipidus, Type I
AQP2, AVPR2, PRKCA -> Nephrogenic Diabetes Insipidus, Type II
ACTA2, COL1A1, CCL8 -> Nephrogenic Fibrosing Dermopathy
AVPR2 -> Nephrogenic Syndrome of Inappropriate Antidiuresis
CYP24A1 -> Nephrolithiasis
SLC34A1 -> Nephrolithiasis-Osteoporosis, Hypophosphatemic, 1
SLC9A3R1 -> Nephrolithiasis-Osteoporosis, Hypophosphatemic, 2
NPHP1, IQCB1 -> Nephronophthisis 1
NPHP4 -> Nephronophthisis type 4
XPNPEP3 -> Nephronophthisis-like nephropathy
CTNS -> Nephropathic cystinosis
